# cellobiose catabolic process

Organism: Mus musculus
Source: Gene Ontology annotations
Aspect: biological process
Evidence codes: IBA biological aspect of ancestor; IEA electronic annotation; ISO sequence orthology

The chemical reactions and pathways resulting in the breakdown of a cellobiose.

Genes annotated directly (1):
- Lct (lactase): involved in, IBA; ISO; IEA

Identifier: GO:2000892
Synonyms: cellobiose catabolism
Parent terms: is a disaccharide catabolic process; is a cellobiose metabolic process
